PMC6937844-40478 2019 870 MOESM2 ESM.xls-Feuil1-HNF1A HNF1A
Homo sapiens, Enrichr library Rummagene transcription factors

Study: PMC6937844
Set type: gene sets mined from supplementary tables of open-access papers
Resource: https://rummagene.com/

Genes (46):
KBTBD4, IRF2, MALT1, IDH1, KRAS, MAP2K7, IRF4, JAK2, HRAS, LCK, KDR, INPP4B, KMT2C, ING1, HOXB13, MAP2K1, KANSL1, JAK1, KLF2, KEAP1, MAP2K2, IDH2, ELP1, LYN, KLF4,
KIT, ID3, KMT2B, MAP2K4, IKZF1, JAK3, KMT2D, KLHL6, KDM6A, IRF8, IL6ST, IKZF3, KMT2A, ITPKB, IRS2, LEPROTL1, LDLRAP1, IGF2R, LZTR1, IGF1R, KDM5C
